Organism: Drosophila melanogaster
Source: Alliance of Genome Resources curated wild-type expression

Genes expressed here (12):
- drd (drop dead): (adult stage, immunohistochemistry) PMID:22010830
- dsx (doublesex): (adult stage, in situ reporter) PMID:24991959
- Oamb (Octopamine receptor in mushroom bodies): (adult stage, RT-PCR) PMID:25743690
- Octbeta1R (Octopamine beta1 receptor): (adult stage, RT-PCR) PMID:25743690
- Octbeta2R (Octopamine beta2 receptor): (adult stage, RT-PCR) PMID:25743690
- Octbeta3R (Octopamine beta3 receptor): (adult stage, RT-PCR) PMID:25743690; (adult stage, in situ reporter) PMID:25743690
- rk (rickets): (adult stage, in situ reporter) PMID:30344016
- sc (scute): (third instar larval stage, RNA in situ) PMID:2777079
- trh (trachealess): (adult stage, in situ reporter) PMID:23733344
- TyrR (Tyramine receptor): (adult stage, in situ reporter) PMID:25743690; (adult stage, RT-PCR) PMID:25743690
- TyrRII (Tyramine receptor II): (adult stage, RT-PCR) PMID:25743690
- vvl (ventral veins lacking): (adult stage, immunohistochemistry) PMID:20457811

Further genes annotated to more specific terms (7):
Nach Ser btl ImpL2 bnl Moe Shark

Structure: adult tracheal section
Any tracheal section of the adult.
Identifier: FBbt:00003038
Parent terms: is a tracheal section; is a dorsal ectoderm derivative; part of adult tracheal system
Child terms with annotated genes: adult tracheal dorsal trunk (1); adult tracheal air sac (6)
